# HOXA13 (homeobox A13)

Organism: Homo sapiens
Source: ChEA3 tissue library, ovary
Content: genes co-expressed with the factor in samples of this tissue

Co-expressed genes (300):
PPIAP27, CNOT4P1, HNRNPA1P30, STMN2, PMP22, CACNG6, RP11-248C1.4, NPY4R2, TMEFF2, SIM2, HOXC13, LOX, RP11-326L17.1, NPY4R, RPS24P17, DKK1, ART2P, EGFR, TGFBR1, SMS, PSG1, RRM1, LRP11, ARL4A, BMP2,
MME, NTN4, RP11-258C19.4, DIO2, FOXF2, BLMH, PRDX3P3, RP11-748H22.1, HOXA11, AC004383.3, YAP1, RP11-470B22.1, MED14, RP11-10I6.2, MYPN, POLA1, CAV1, GKN2, LRRC17, NPTX1, SPAG5, VN1R51P, SLC12A3, SMOC1, CPS1,
RP11-460N20.4, LDHA, RP11-521C10.1, DPY19L2P5, MATN3, ECEL1P2, IGFL1P1, HTR1D, TCF24, RP11-255A11.4, NRG1, L1CAM, SERPINB6, TM4SF18, HOXC11, RP11-762B21.5, NUSAP1, RACGAP1, BASP1, SIK1, RTL3, ZNF602P, RP5-891H21.5, CCDC34P1, AFAP1,
CRTAP, AF277315.13, KIF20A, DEPDC7, RP11-748H22.2, LIMCH1, CDYL2, RPL31P50, SEMA3C, ZNF488, SSU72P6, DENND5B, VTA1P2, RP11-26J3.4, LIX1L, ASPH, RP11-392E22.9, IMPA2, RP11-815I9.5, B3GLCT, BEGAIN, PBK, CLMP, RP11-116O11.2, HEXB,
RP11-666O2.5, PRDX4, TEX21P, MTARC1, BUB1B, CTB-50L17.2, CNTF, OSBPL5, GLT8D1, SYDE1, KRT7, NKX3-2, MTERF2, GLP2R, AGPS, CH17-8C20.4, C4BPB, RP11-187C18.3, ADARB1, PLPP1, RPL23AP67, PRC1, SPMIP11, USP9YP13, LOXL2,
AC103563.3, ID1, C1QTNF6, HSP90B1, CTC-493P15.2, MYO1E, SHCBP1, TSHB, IL20RB, SNRNP48, RP11-298A10.2, CENPN, CHRNA5, ABHD3, RPL35AP, RPSAP71, RP11-167N24.3, PGK1, DHFR, NXPH2, GALNT10, RP1-72E17.2, FSTL3, C7orf25, EIF4HP2,
AL022578.1, ZFP91, MAGEB2, RPS26P45, AC114776.1, KPNB1, PSMC3IP, HESX1, RP11-274E6.1, DUTP6, PCNPP1, RP11-368P15.2, CTD-2010I16.1, SERTAD4, OR9Q2, PRPS1, TIMP2, RP11-562I5.2, TNFSF9, RP11-114F3.5, SMURF2P1, C11orf91, CD55, OSBP2, RP11-390G14.1,
GSG1L2, CCDC68, WI2-2118C23.2, IFNW1, RP1-228P16.1, NEMP1, CDA, DLK2, FANCI, RP13-685P2.7, TCFL5, SPMIP3, MSH5-SAPCD1, TTC19, FERP1, AC024162.2, CA15P1, TMEM117, HIBADH, PGAP2, PLAC8, KB-1572G7.4, MTCL1, RBM3, MFSD12,
CAV2, CYCSP10, RPS15AP36, MAGEB17, PHKA1, RP11-350E12.4, HCG4P3, RP11-212D19.4, PLP2, BEND4, MICE, AP2B1, AP3S1, DDX3X, COPS3, PHLDB2, RP1-85D24.1, C21orf140, ELL2, SLF1, RAB27B, BTBD3, RP11-445O16.2, MATCAP2, CDC6,
CTD-2287O16.3, RIOX1, RP11-56M3.1, AC243587.1, HMGN2P5, DTL, DNAJC25-GNG10, MAGEA3, CDH13, TSPAN2, MELK, PGM1, AATF, AK4P3, AMIGO2, TLCD4-RWDD3, RBBP7, RP4-655L22.4, KNSTRN, CHPT1, RP11-626I20.1, RP11-161N3.3, PHF10, RP11-252I14.2, KB-1027C11.4,
ISCA1P1, KIF4A, GDF3, HCCS, MAGEA1, PRSS23, FGF2, SCML2, ZBED10P, SNRPCP5, ICMT, RP11-434D2.10, EPAS1, AC018804.6, NPFFR2, RP11-835E18.4, AC109631.1, MSN, LYARP1, SLC7A5, RP11-203L2.3, RP11-241M13.2, RP3-389A20.5, NEPNP, TRIP13,
AC004381.6, PPIA, RPL7L1P10, ITGB1, CRYBB3, OR55B1P, FTSJ1, SRSF1, TICRR, RP11-325L12.5, MET, GALNT2, CTB-75G16.1, RFWD3, CTD-2124B8.2, CPSF4L, BPNT2, VDAC1, ADAT1, LAS1L, RHOG, AF277315.19, MAPK4, SLC16A3, CTSL
